Organism: Homo sapiens
Source: Harmonizome dataset Phosphosite Textmining Biological Term Annotations
Set type: biological term
Association: protein-biological term associations by occurrence of biological term in abstracts of publications describing phosphosite on protein
Measurement: association by text-mining

Genes (104):
MYL12B, AGO2, MAP3K5, RUNX2, PGR, RPS6, MAPK1, MKNK2, MAPK14, TP53, KRT8, EZR, STAT3, H3C1, ELAVL1, STAT1, FPR1, CALD1, RPS6KA5, TRIM28, TAB1, MKNK1, RPS6KB1, ALOX5, AKT1S1,
DLG4, CEBPB, EIF4EBP1, CREB1, EP300, CHEK2, LIMK1, OSMR, PDPK1, MDM4, CDK1, SLC6A2, RPS6KA1, HNRNPA0, CRYAA, EEF2K, PDZK1, PRKAA1, GSK3B, CDK2, IGF1R, NFATC2, NCOA2, ATM, MAPK3,
CFL1, MAP2K1, TSC2, GATA4, NOS3, JUN, MAP3K8, HSPB1, ATF2, AKT1, GYS1, NFKBIA, RIPK1, PLA2G4A, BCL2, PTK2, PPP1R13L, SCN10A, H2AX, CDKN1A, STMN1, MAPKAPK2, SGK1, BAD, NR4A1,
RELA, NCF1, SPI1, BTK, TLR8, DDIT3, PROS1, POLR2A, FOXO3, MSN, WWOX, LSP1, MAOA, PPP1R14A, NR3C1, MAP2K4, SCN8A, GSK3A, CRYAB, CHEK1, MTOR, TARDBP, MYC, EIF6, PDX1,
RDX, FOXO1, EEF2, MAPK8

Gene list: imidazoles
A five-membered organic heterocycle containing two nitrogen atoms at positions 1 and 3, or any of its derivatives; compounds containing an imidazole skeleton. (Chemical Entities of Biological Interest Ontology, CHEBI_24780)
